Organism: Homo sapiens
Source: Enrichr library Rummagene kinases
Set type: gene sets mined from supplementary tables of open-access papers
Resource: https://rummagene.com/

Genes (478):
ABCB9 ABI3BP ACAD10 ACP2 ACTN1 ACTRT2 ACTRT3 ADAM15 ADCY3 ADO AFF1 AGAP2 AHI1 AK4 AK4P3 ALCAM ALDH2 ALDOA ALPK2 AMN ANAPC1 ANKRD55 ANP32B ARHGAP27 ARHGAP31
ARHGEF25 ARL6IP4 ASF1A ATG4D ATP23 ATXN1 ATXN2 AVIL B4GALNT1 BACH2 BAD BANF1 BATF BATF3 BCAS1 BCL10 BCL6 BCL9L BRAP BSDC1 C3 CACNA1I CACNA1S CALCA CAMK2G
CAPSL CARD11 CATSPERZ CAVIN1 CBLB CCDC88B CCNE2 CCR4 CD200R1 CD200R1L CD226 CD28 CD37 CD40 CD48 CD5 CD5L CD6 CD69 CD70 CD80 CD86 CDHR3 CDK4 CENPO
CEP85L CHRM4 CHRNA9 CHST12 CISD2 CKS1B CLCN6 CLEC16A CLEC2D CLTC CLYBL CMC1 COPB1 CPT1B CSF2RB CST6 CTDSP2 CTLA4 CTSH CUX2 CXCR4 CXCR5 CXXC4 CYP24A1 CYP27B1
CYP2R1 DAB2 DARS1 DDAH1 DDB2 DDX6 DEXI DHRS11 DIPK1A DKKL1 DLEU7 DOC2A DOK6 DPH5 DPY19L4 DRAP1 DYNLRB2 EAF2 EEF1AKMT3 EFCAB3 EFEMP2 EIF1AD EIF3B ELMO1 ENTHD1
EOMES EPPK1 EPS15L1 ERG ESPN ESRRA ETS1 EVI5 EXOC6 EXTL2 FAM167B FAM184A FAM76B FBXO48 FCRL1 FCRL2 FCRL3 FCRL5 FLAD1 FLVCR2 FNDC1 FOSL1 FOXP1 FRMD6 FUCA2
GALC GATA3 GDPD3 GFI1 GGA3 GGNBP2 GLB1 GNG2 GNPDA1 GOLGB1 GPR65 GRAP2 GRB2 GRB7 GRINA GSDMA HAAO HBS1L HCLS1 HDGFL2 HEATR6 HECTD4 HHEX HOXA1 HSD17B4
IDE IFI30 IFITM2 IFITM3 IGSF23 IKZF1 IKZF3 IL12A IL15RA IL20RA IL22RA2 IL2RA IL7R ILDR1 IMPG2 INAVA INSC INTS8 IQCB1 IQCJ-SCHIP1 IQCN IQGAP1 IRF5 IRF8 ITGB3
ITSN2 JADE2 JAK1 JAZF1 KASH5 KCNH8 KCNK10 KCP KCTD13 KCTD20 KEAP1 KIAA1549 KIF11 KIF21B KLF2 KLHDC7B KMT5A KPNB1 KRABD3 KREMEN2 LBH LCK LCLAT1 LDLR LEF1
LENEP LIMK2 LITAF LMAN2 LPP LRRC31 LRRC34 LRRC3C LRRIQ4 LTBR LY86 MADD MAF MALT1 MANBA MAP3K14 MAPK1 MAPK3 MAST3 MCM9 MECOM MERTK METTL1 MIF4GD MMEL1
MPHOSPH9 MPV17L2 MRM1 MRPS7 MTF2 MTHFR MTRFR MXD3 MYB MYBPC3 MYNN MYO19 NAA25 NAMPT NANS NCAPH2 NCF4 NCOA1 NCOA5 NDFIP1 NDNF NDST2 NDUFAF6 NGRN NLRC5
NPEPPS NPPA NPPB NR1D1 NR1H3 NRBP2 NSL1 OGFOD2 OLIG3 ORMDL3 OS9 PARP10 PBXIP1 PDE3B PDE4A PDE4C PEX2 PFDN4 PHACTR2 PHETA1 PHEX PHGDH PHLDB1 PIGW PIK3R2
PITPNM2 PKIA PLAU PLCB3 PLEC PLEK PLXNC1 POGLUT1 POU5F1 POU5F1B PPA2 PPM1F PPP4C PRDX5 PRM1 PRM2 PRR5L PRXL2B PSMA1 PSMC3 PTGER4 PTPN11 PTPRK PTRH2 PTRHD1
PUS10 PVALB PVR PXT1 PYGO2 RAB3A RAD51B RAPH1 RAPSN RASA2 RASGRF1 RAVER2 RBM17 RCOR1 REL RGS1 RGS14 RGS21 RHOH RILPL2 RMI2 RNFT1 RPL24 RPL5 RPL6
RPS6KA4 RPS6KB1 RRAS2 RREB1 RSPH3 RUNX3 S1PR1 S1PR5 SANBR SART1 SATB1 SBNO1 SCNN1A SCO2 SDK1 SENP7 SESN3 SH2B3 SHC1 SLAMF1 SLAMF6 SLAMF7 SLC12A5 SLC15A2 SLC25A19
SLC30A7 SLC34A1 SLC6A16 SLC9B1 SLC9B2 SMARCA4 SOCS1 SOX8 SP110 SP140 SP140L SPATC1 SPEF2 SPI1 SPON1 SPRED2 SPRY4 SRSF3 STAT3 STAT4 STK38 SYDE2 SYF2 SYPL1 TAF3
TAGAP TBKBP1 TBX21 TBX6 TCF7 TEAD2 TEC TENT4A TET2 TGFBR3 THRA THSD7B TIMMDC1 TLCD3B TM9SF2 TMEM39A TMEM87B TMEM94 TNFAIP8 TNFRSF14 TNFRSF1A TNFRSF25 TNFSF14 TNIP3 TNP2
TNPO3 TOP3B TOX2 TP53INP1 TRAF3 TRAFD1 TREH TRIB2 TRIM14 TRIM71 TRMT112 TRPM4 TSEN54 TSFM TSGA10IP TSPAN31 TTC34 TUBD1 TXK TYMP UBASH3B UBE2D3 UBXN6 UPK2 VANGL2
VCAM1 VCL VDAC1 VEGFB VMP1 WWOX YPEL1 YPEL3 ZBTB11 ZBTB38 ZBTB7B ZBTB8B ZC2HC1A ZC3HAV1 ZC3HAV1L ZFP36L1 ZFP36L2 ZGPAT ZMIZ1 ZNF365 ZNF438 ZNF532 ZNF697 ZNF746 ZNHIT3
ZPBP2 ZPLD1 ZSWIM8

Gene set: PMC6527683-41467 2019 9773 MOESM8 ESM.xlsx-Supplementary Dataset 5-Supplementary Dataset 5 Predicted Regulatory Effects Of Genes GW Monocytes R2 0 5 MASTL
Study: PMC6527683
